# GLUTATHIONE

Organism: Homo sapiens
Source: Probes & Drugs

Targets (10):
- IMPDH1 (inosine monophosphate dehydrogenase 1): inhibitor
- GPX7 (glutathione peroxidase 7): cofactor
- GPX3 (glutathione peroxidase 3): cofactor
- GSTK1 (glutathione S-transferase kappa 1): biochemical pActivity 7.7
- GPX5 (glutathione peroxidase 5): cofactor
- GPX4 (glutathione peroxidase 4): cofactor
- PTGS1 (prostaglandin-endoperoxide synthase 1): biochemical pActivity 5.93
- GPX6 (glutathione peroxidase 6): cofactor
- GPX2 (glutathione peroxidase 2): cofactor
- GPX1 (glutathione peroxidase 1): cofactor
